negative regulation of voltage-gated calcium channel activity
Xenopus laevis, Gene Ontology annotations

Any process that stops, prevents or reduces the frequency, rate or extent of voltage-gated calcium channel activity.

Identifier: GO:1901386
Synonyms: down regulation of depolarization-activated voltage gated calcium channel activity; down regulation of depolarization-activated voltage-gated calcium channel; down regulation of depolarization-activated voltage-gated calcium channel activity; down regulation of voltage gated calcium channel activity; down regulation of voltage-dependent calcium channel activity; down regulation of voltage-gated calcium channel activity
Parent terms: is a negative regulation of calcium ion transmembrane transporter activity; is a regulation of voltage-gated calcium channel activity
Aspect: biological process
Evidence codes: ISS sequence or structural similarity

Genes annotated directly (2):
- fmr1.S (fragile X messenger ribonucleoprotein 1 S homeolog): acts upstream of or within, ISS
- fmr1.L (fragile X messenger ribonucleoprotein 1 L homeolog): acts upstream of or within, ISS
